Disease: ectrodactyly, ectodermal dysplasia, and cleft lip-palate syndrome 3
Species: Drosophila melanogaster
Database: Alliance of Genome Resources disease annotations
Description: An EEC syndrome characterized by autosomal dominant inheritance of absence of the central parts of the hands and feet, resulting in split-hand/foot malformation, ectodermal dysplasia, and cleft lip with or without cleft palate that has material basis in heterozygous mutation in the TP63 gene on chromosome 3q28.
Identifier: DOID:0060783
Synonyms: EEC3; EEC Syndrome 3
Parent terms: is a EEC syndrome; is a Congenital Foot Deformities; is a Congenital Hand Deformities
Evidence codes: IEA electronic annotation

Associated genes (1):
- p53 (p53): implicated via orthology, IEA based on TP63 (Hsa), Trp63 (Mmu)
